Organism: Homo sapiens
Source: Harmonizome dataset GO Biological Process Annotations
Set type: biological process
Association: gene-biological process associations from curated gene annotations
Measurement: association by literature curation

Genes (108):
- RELB (RELB proto-oncogene, NF-kB subunit)
- NFKB1 (nuclear factor kappa B subunit 1)
- DTX4 (deltex E3 ubiquitin ligase 4)
- TRIM25 (tripartite motif containing 25)
- RELA (RELA proto-oncogene, NF-kB subunit)
- CACTIN (cactin, spliceosome C complex subunit)
- PRKDC (protein kinase, DNA-activated, catalytic subunit)
- TRIM15 (tripartite motif containing 15)
- NFKB2 (nuclear factor kappa B subunit 2)
- POLR3B (RNA polymerase III subunit B)
- NLRP4 (NLR family pyrin domain containing 4)
- CGAS (cyclic GMP-AMP synthase)
- IKBKG (inhibitor of nuclear factor kappa B kinase regulatory subunit gamma)
- POLR2L (RNA polymerase II, I and III subunit L)
- DHX9 (DExH-box helicase 9)
- CYLD (CYLD lysine 63 deubiquitinase)
- CHUK (component of inhibitor of nuclear factor kappa B kinase complex)
- TRIM56 (tripartite motif containing 56)
- CRCP (CGRP receptor component)
- XRCC6 (X-ray repair cross complementing 6)
- TLR4 (toll like receptor 4)
- TAX1BP1 (Tax1 binding protein 1)
- NLRC5 (NLR family CARD domain containing 5)
- MYD88 (MYD88 innate immune signal transduction adaptor)
- TLR8 (toll like receptor 8)
- TICAM1 (TIR domain containing adaptor molecule 1)
- RIPK1 (receptor interacting serine/threonine kinase 1)
- RNF135 (ring finger protein 135)
- RNF216 (ring finger protein 216)
- IFIH1 (interferon induced with helicase C domain 1)
- POLR2F (RNA polymerase II, I and III subunit F)
- STAT6 (signal transducer and activator of transcription 6)
- POLR3H (RNA polymerase III subunit H)
- DDX41 (DEAD-box helicase 41)
- POLR2H (RNA polymerase II, I and III subunit H)
- IRF1 (interferon regulatory factor 1)
- POLR1D (RNA polymerase I and III subunit D)
- POLR3K (RNA polymerase III subunit K)
- POLR3D (RNA polymerase III subunit D)
- IKBKE (inhibitor of nuclear factor kappa B kinase subunit epsilon)
- PELI3 (pellino E3 ubiquitin protein ligase family member 3)
- IKBKB (inhibitor of nuclear factor kappa B kinase subunit beta)
- ZBP1 (Z-DNA binding protein 1)
- TRIM32 (tripartite motif containing 32)
- ATG12 (autophagy related 12)
- MAVS (mitochondrial antiviral signaling protein)
- XRCC5 (X-ray repair cross complementing 5)
- IRF7 (interferon regulatory factor 7)
- REL (REL proto-oncogene, NF-kB subunit)
- POLR2K (RNA polymerase II, I and III subunit K)
- RIPK2 (receptor interacting serine/threonine kinase 2)
- DHX58 (DExH-box helicase 58)
- CTNNB1 (catenin beta 1)
- TRAF3 (TNF receptor associated factor 3)
- LRRFIP1 (LRR binding FLII interacting protein 1)
- RPS27A (ribosomal protein S27a)
- ATG5 (autophagy related 5)
- PCBP2 (poly(rC) binding protein 2)
- TRIM38 (tripartite motif containing 38)
- TLR3 (toll like receptor 3)
- POLR1C (RNA polymerase I and III subunit C)
- MRE11 (MRE11 double strand break repair nuclease)
- TRIM21 (tripartite motif containing 21)
- POLR3A (RNA polymerase III subunit A)
- DDX3X (DEAD-box helicase 3 X-linked)
- ACOD1 (aconitate decarboxylase 1)
- TLR9 (toll like receptor 9)
- IFI16 (interferon gamma inducible protein 16)
- IFT54 (intraflagellar transport 54)
- IL10 (interleukin 10)
- HSPD1 (heat shock protein family D (Hsp60) member 1)
- RIGI (RNA sensor RIG-I)
- POLR2E (RNA polymerase II, I and III subunit E)
- UBA52 (ubiquitin A-52 residue ribosomal protein fusion product 1)
- RNF125 (ring finger protein 125)
- RIPK3 (receptor interacting serine/threonine kinase 3)
- TIRAP (TIR domain containing adaptor protein)
- LILRB1 (leukocyte immunoglobulin like receptor B1)
- TLR2 (toll like receptor 2)
- IRF5 (interferon regulatory factor 5)
- ISG15 (ISG15 ubiquitin like modifier)
- POLR3C (RNA polymerase III subunit C)
- POLR3F (RNA polymerase III subunit F)
- HERC5 (HECT and RLD domain containing E3 ubiquitin protein ligase 5)
- ITCH (itchy E3 ubiquitin protein ligase)
- UBE2D3 (ubiquitin conjugating enzyme E2 D3)
- POLR3GL (RNA polymerase III subunit GL)
- STING1 (stimulator of interferon response cGAMP interactor 1)
- UBE2L6 (ubiquitin conjugating enzyme E2 L6)
- NFKBIA (NFKB inhibitor alpha)
- UBA7 (ubiquitin like modifier activating enzyme 7)
- IRF3 (interferon regulatory factor 3)
- NFKBIB (NFKB inhibitor beta)
- UBB (ubiquitin B)
- TBK1 (TANK binding kinase 1)
- TNFAIP3 (TNF alpha induced protein 3)
- PIN1 (peptidylprolyl cis/trans isomerase, NIMA-interacting 1)
- TLR7 (toll like receptor 7)
- CREBBP (CREB binding lysine acetyltransferase)
- PPM1B (protein phosphatase, Mg2+/Mn2+ dependent 1B)
- NLRX1 (NLR family member X1)
- OTUD5 (OTU deubiquitinase 5)
- DHX36 (DEAH-box helicase 36)
- TREX1 (three prime repair exonuclease 1)
- POLR3G (RNA polymerase III subunit G)
- PYCARD (PYD and CARD domain containing)
- UBC (ubiquitin C)
- EP300 (EP300 lysine acetyltransferase)

Gene set: regulation of type i interferon production
Any process that modulates the frequency, rate, or extent of interferon type I production. Type I interferons include the interferon-alpha, beta, delta, episilon, zeta, kappa, tau, and omega gene families. (Gene Ontology, GO_0032479)
Link: http://amigo.geneontology.org/amigo/term/GO:0032479
